CPA5 (Homo sapiens): relations recorded in curated interaction databases

CPA5 interacts with ARVCF (IntAct/BioGRID) [PMID 28514442, 33961781]; CANX (IntAct/BioGRID) [PMID 28514442, 33961781]; CARNMT1 (IntAct/BioGRID) [PMID 28514442, 33961781]; EPHA4 (IntAct/BioGRID) [PMID 28514442, 33961781]; FOXF1 (BioGRID) [PMID 33961781]; GAS6 (IntAct/BioGRID) [PMID 28514442]; HSPA5 (IntAct/BioGRID) [PMID 28514442, 33961781]; KIRREL1 (IntAct/BioGRID) [PMID 28514442, 33961781]; MPZL1 (IntAct/BioGRID) [PMID 28514442, 33961781]; NEK4 (IntAct/BioGRID) [PMID 25798074]; NME4 (IntAct/BioGRID) [PMID 28514442, 33961781]; ORAI1 (BioGRID) [PMID 33961781]; POTEE (IntAct/BioGRID) [PMID 28514442, 33961781]; PRKN (BioGRID) [PMID 35256949]; SEL1L (IntAct/BioGRID) [PMID 28514442, 33961781]; SPG7 (IntAct/BioGRID) [PMID 28514442]; SVIP (IntAct/BioGRID) [PMID 28514442]; TAFAZZIN (BioGRID) [PMID 33961781].